Organism: Rattus norvegicus
Source: Alliance of Genome Resources disease annotations
Evidence codes: IEA electronic annotation

Associated genes (1):
- Cacna1g (calcium voltage-gated channel subunit alpha1 G): implicated via orthology, IEA based on CACNA1G (Hsa), Cacna1g (Mmu)

Disease: cerebellar ataxia type 42
An autosomal dominant cerebellar ataxia characterized by gait instability, dysarthria, nystagmus, and saccadic pursuits with variable age of onset and severity and slow progression that has material basis in heterozygous mutation of the CACNA1G gene on chromosome 17q21.
Identifier: DOID:0111742
Synonyms: CACNA1G-RELATED DISORDERS; SCA42; spinocerebellar ataxia 42; SPINOCEREBELLAR ATAXIA TYPE 42
Parent terms: is a autosomal dominant cerebellar ataxia
